GO term: trehalose metabolic process
Species: Macaca mulatta
Database: Gene Ontology annotations
Description: The chemical reactions and pathways involving trehalose, a disaccharide that consists of two molecules of glucose and is isomeric with sucrose.
Identifier: GO:0005991
Synonyms: mycose metabolic process; mycose metabolism; mykose metabolic process; mykose metabolism; trehalose metabolism
Parent terms: is a disaccharide metabolic process
Child terms with annotated genes: trehalose catabolic process (1)
Aspect: biological process
Evidence codes: IEA electronic annotation

Genes annotated directly (1):
- TREH (trehalase): involved in, IEA
